brachydactyly-syndactyly syndrome
Danio rerio, Alliance of Genome Resources disease annotations

A syndrome that is characterized by brachydactyly and syndactyly, has material basis in heterozygous mutation in the HOXD13 gene on chromosome 2q31.

Identifier: DOID:0050689
Synonyms: BDSD
Parent terms: is a brachydactyly; is a autosomal dominant disease; is a syndactyly; is a syndrome
Evidence codes: IEA electronic annotation

Associated genes (1):
- hoxd13a (homeobox D13a): implicated via orthology, IEA based on HOXD13 (Hsa)
